Curated Gene Ontology annotations of one organism
Evidence codes: ISS sequence or structural similarity

GTPase activity (molecular function, GO:0003924)
- Q17152 (Elongation factor 2): enables, ISS

cytoplasm (cellular component, GO:0005737)
- Q17152: located in, ISS

Organism: Blastocystis hominis
